PD129488
Homo sapiens, Probes & Drugs

Targets (5):
- HTR3A (5-hydroxytryptamine receptor 3A): biochemical pActivity 6.66; cellular pActivity 6.66
- HTR3B (5-hydroxytryptamine receptor 3B): biochemical pActivity 6.66; cellular pActivity 6.66
- HTR3C (5-hydroxytryptamine receptor 3C): biochemical pActivity 6.66; cellular pActivity 6.66
- HTR3D (5-hydroxytryptamine receptor 3D): biochemical pActivity 6.66; cellular pActivity 6.66
- HTR3E (5-hydroxytryptamine receptor 3E): biochemical pActivity 6.66; cellular pActivity 6.66
